Organism: Rattus norvegicus
Source: Gene Ontology annotations
Aspect: biological process
Evidence codes: ISO sequence orthology

Genes annotated directly (2):
- Wnt5a (Wnt family member 5A): involved in, ISO
- Ryk (receptor-like tyrosine kinase): involved in, ISO

GO term: chemorepulsion of dopaminergic neuron axon
The process in which a dopaminergic neuron growth cone is directed to a specific target site in response to a repulsive chemical cue.
Identifier: GO:0036518
Synonyms: chemorepulsion of DA axon
Parent terms: is a chemorepulsion of axon; part of dopaminergic neuron axon guidance
